# beta-D-Glucose 6-phosphate

Organism: Homo sapiens
Source: DSigDB
Evidence: text mining of abstracts

Genes named with it (35):
- APRT (adenine phosphoribosyltransferase): PMID 23457523, 23376434, 23586045, 23092390, 20084677, 20599570
- WDTC1 (WD and tetratricopeptide repeats 1): PMID 21694779, 20712627, 20889232, 20442322, 23376434, 23586045
- LNPEP (leucyl and cystinyl aminopeptidase): PMID 23758154, 23330431, 22505143, 22913130, 20599570, 21639850
- AURKB (aurora kinase B): PMID 20490950, 20876143, 22058405, 23257075, 23257075, 23400775
- LDHA (lactate dehydrogenase A): PMID 23758154, 23320026, 23330431, 20966193, 22913130, 21059078
- SLC37A4 (solute carrier family 37 member 4): PMID 20420891, 24745989, 21949678, 23506893, 24385852, 24646511
- NDUFA5 (NADH:ubiquinone oxidoreductase subunit A5): PMID 23330431, 22521942, 22913130, 24239748, 21809385, 22504802
- KHSRP (KH-type splicing regulatory protein): PMID 20075070, 22214556, 24029876, 24029876, 22178203, 24280389
- TP53 (tumor protein p53): PMID 23796712, 23640458, 21467295, 22234809, 22309980
- ME3 (malic enzyme 3): PMID 23797660, 22330327, 24562057, 21966115, 22528625
- INS (insulin): PMID 22403789, 21035757, 22101819, 24533087, 23300881, 24142592
- DECR1 (2,4-dienoyl-CoA reductase 1): PMID 20711800, 21925475, 22085411, 24161756, 20403772, 22292701
- HERC2 (HECT and RLD domain containing E3 ubiquitin protein ligase 2): PMID 23536109, 24335483, 22052287, 21104367, 23164509, 22234809
- G6PC1 (glucose-6-phosphatase catalytic subunit 1): PMID 22819816, 20302380, 24095944, 24095944, 20975743, 20420891
- NLK (nemo like kinase): PMID 20208175, 21931827, 20712627, 20176942, 24064491, 22699485
- GPX1 (glutathione peroxidase 1): PMID 21389623, 22750313, 21508074, 21110722, 23414616, 23176811
- HK1 (hexokinase 1): PMID 23797762, 21408025, 21546456, 22504802, 23233856, 21104367
- REXO1L1P (REXO1 like 1, pseudogene): PMID 23648263, 23937892, 20417719, 21389623, 21930213, 20673055
- TRAPPC9 (trafficking protein particle complex subunit 9): PMID 20416070, 25061509, 23801921, 22561748, 24359125
- ALB (albumin): PMID 21327936, 21956183, 20148975, 24581426, 22963650
- AKR1B1 (aldo-keto reductase family 1 member B): PMID 24099638, 24817585, 21809385, 20672443, 21376665
- GCK (glucokinase): PMID 23149230, 22107947, 24262936, 23573289, 22139166, 21766194
- HK2 (hexokinase 2): PMID 22382780, 23797762, 23796712, 23525412, 21408025
- CASP3 (caspase 3): PMID 21856371, 24401546, 19819344, 24872551, 24581426, 24056026
- UBL4A (ubiquitin like 4A): PMID 22102256, 20608171, 22050592, 23648263, 21925475, 21173806
- ATP8A2 (ATPase phospholipid transporting 8A2): PMID 23129646, 21694779, 21777153, 23284672, 23134486, 20306167
- HBB (hemoglobin subunit beta): PMID 22690313, 24189254, 22374247, 22178203, 21336800, 24564866
- PYGB (glycogen phosphorylase B): PMID 24391053, 23457523, 19610026, 23546741, 20028468, 21115809
- GLUD1 (glutamate dehydrogenase 1): PMID 20711800, 19609701, 20494642, 23178659, 24161756, 20673055
- LPL (lipoprotein lipase): PMID 22436281, 22330327, 21966115, 20442437, 23959724, 23959724
- SLC7A1 (solute carrier family 7 member 1): PMID 22418707, 22418707, 21508074, 22099345, 21245201, 21110722
- PGD (phosphogluconate dehydrogenase): PMID 20039099, 25036171, 24078222, 21930213, 21930213, 24599681
- DHFR (dihydrofolate reductase): PMID 23257075, 22233421, 21491251, 23856184, 22234809, 22561748
- GINS1 (GINS complex subunit 1): PMID 22330327, 22569070, 20672443, 20442437, 23660139, 22528625
- TPSAB1 (tryptase alpha/beta 1): PMID 22570632, 22058405, 23793638, 21115813, 24098112, 22571853
